GO term: D-xylulokinase activity
Species: Macaca mulatta
Database: Gene Ontology annotations
Description: Catalysis of the reaction: D-xylulose + ATP = D-xylulose 5-phosphate + ADP + H+.
Identifier: GO:0004856
Parent terms: is a phosphotransferase activity, alcohol group as acceptor; is a carbohydrate kinase activity
Aspect: molecular function
Evidence codes: IBA biological aspect of ancestor; IEA electronic annotation

Genes annotated directly (1):
- XYLB (xylulokinase): enables, IEA; IBA
